Organism: Mus musculus
Source: miEAA, miRBase Seed family mature

microRNAs (1):
mmu-miR-7032-3p

microRNA set: UCCUCUC
